Organism: Sus scrofa
Source: Gene Ontology annotations
Aspect: biological process
Evidence codes: IEA electronic annotation

Genes annotated directly (1):
- SLC4A11 (solute carrier family 4 member 11): involved in, IEA

GO term: borate transport
The directed movement of borate into, out of or within a cell, or between cells, by means of some agent such as a transporter or pore. Borate is the anion (BO3)3-; boron is a group 13 element, with properties which are borderline between metals and non-metals.
Identifier: GO:0046713
Parent terms: is a inorganic anion transport
Child terms with annotated genes: borate transmembrane transport (1)
